GO term: positive regulation of developmental process
Species: Homo sapiens
Database: Gene Ontology annotations
Description: Any process that activates or increases the rate or extent of development, the biological process whose specific outcome is the progression of an organism over time from an initial condition (e.g. a zygote, or a young adult) to a later condition (e.g. a multicellular animal or an aged adult).
Identifier: GO:0051094
Synonyms: up regulation of developmental process; up-regulation of developmental process; upregulation of developmental process
Parent terms: is a positive regulation of biological process; is a regulation of developmental process
Regulates: positively regulates developmental process
Child terms with annotated genes: positive regulation of mitochondrial fusion (5); positive regulation of mammary gland epithelial cell proliferation (3); positive regulation of embryonic development (25); positive regulation of cell differentiation (781); positive regulation of epidermis development (32); positive regulation of isotype switching (19); positive regulation of muscle organ development (14); positive regulation of developmental growth (126); positive regulation of hair follicle development (10); positive regulation of nervous system development (206); positive regulation of dendritic spine development (37); positive regulation of cartilage development (27); positive regulation of sclerotome development (1); positive regulation of biomineral tissue development (50); positive regulation of neuron projection regeneration (8); positive regulation of synapse maturation (8); positive regulation of mitochondrial fission (23); positive regulation of kidney development (9); positive regulation of animal organ morphogenesis (18); positive regulation of neuron projection arborization (8); positive regulation of dendrite development (15); positive regulation of trophoblast cell migration (7); positive regulation of lymphangiogenesis (2); positive regulation of muscle tissue development (14); positive regulation of stem cell population maintenance (48); positive regulation of bone development (3); positive regulation of lactation (2); positive regulation of vasculature development (187); positive regulation of adipose tissue development (14); positive regulation of cardiac ventricle development (1); positive regulation of lung alveolus development (1); positive regulation of apoptotic process involved in development (5); positive regulation of vascular associated smooth muscle cell dedifferentiation (3); positive regulation of morphogenesis of an epithelium (35); positive regulation of branching morphogenesis of a nerve (1); positive regulation of artery morphogenesis (5); positive regulation of cell fate determination (1); positive regulation of gonad development (8); positive regulation of determination of dorsal identity (1); positive regulation of mammary stem cell proliferation (1); positive regulation of blood microparticle formation (2); positive regulation of mesoderm development (2); positive regulation of ovarian follicle development (2); positive regulation of lamellipodium morphogenesis (7); positive regulation of optic nerve formation (1); positive regulation of mesenchymal cell proliferation involved in ureter development (1); positive regulation of anterior head development (2); positive regulation of metanephric ureteric bud development (2)
Aspect: biological process
Further genes annotated only to more specific terms: 1186
Evidence codes: IEA electronic annotation

Genes annotated directly: involved in, IEA (11):
NOTCH4, CCN1, NRG1, RUNX1, FLT1, RREB1, ADD1, PIK3CD, CD40, TGFBR2, MUL1
